# Regulation of TP53 Activity through Methylation

Organism: Homo sapiens
Source: Harmonizome dataset Reactome Pathways 2024
Set type: pathway
Association: protein-pathway associations from curated pathways
Measurement: association by literature curation

Genes (19):
ATM, CHEK2, EHMT1, EHMT2, EP300, JMY, KMT5A, L3MBTL1, MDM2, MDM4, PRMT5, RPS27A, SETD9, SMYD2, TP53, TTC5, UBA52, UBB, UBC

Link: https://reactome.org/PathwayBrowser/#/R-HSA-6804760
